Gene set: PMC10105561-peerj-11-15219-s004.xlsx-NTRK1 Vs NC Sig DEG-Unnamed 13 NTRK1
Species: Homo sapiens
Database: Enrichr library Rummagene kinases
Study: PMC10105561
Set type: gene sets mined from supplementary tables of open-access papers
Resource: https://rummagene.com/

Genes (374):
A1BG AARS1 ABI3BP ABTB2 ADAMTS5 ADAMTSL2 ADARB2 ADGRL3 ADM2 AHNAK AK5 AKNA AKR1C1 AKR1C2 AKR1C3 AKR1C4 ALDH1L2 APOE AQP1 ARHGAP23 ARHGAP6 ARHGAP9 ARID5B ARRDC3 ARSB
ARSJ ASNS ATAD5 ATF5 ATOH8 B3GLCT BAMBI BEST1 BHLHA15 BMAL2 BNC2 BOK BRIP1 C1QL3 C1R CABP7 CALR CAMK2D CANX CAP2 CARD11 CARD9 CARS1 CAVIN1 CBLN4
CBX4 CCDC13 CCDC88B CCN1 CCND1 CD44 CDC42EP1 CDCA7 CDH15 CDK2AP2 CDKN1C CEBPB CEP57L1 CFAP65 CGNL1 CHGA CHGB CHST8 CIT CNTNAP4 COL12A1 COL16A1 COL1A1 COL1A2 COL27A1
COL3A1 COL5A1 COL6A3 COL6A6 COX18 COXFA4L2 CPA4 CREB5 CRELD1 CRELD2 CRYBG2 DAND5 DDIT3 DEPDC7 DET1 DGKG DNAJB11 DNAJC3 DNM3 DTL DUOX2 DUSP6 DYRK1B E2F8 EGLN3
EGR1 EIF4A1 ELFN1 EMC9 EMILIN2 EPHA6 ESPL1 ETS1 ETV5 EVA1A EYA4 F12 FAM162B FANCA FANCD2 FAT3 FBLL1 FBXO2 FGF7 FGFR2 FGFRL1 FHIP1A FILIP1 FILIP1L FLRT1
FOLR1 FOS FOSB FOXC1 FREM1 FRRS1L FRY FSTL4 FUT9 FZD7 GADD45G GALNT6 GAS2L3 GDF15 GFRA2 GFRA3 GNB4 GPC3 GPNMB GREM1 GREM2 GRIA4 HAGHL HEG1 HERPUD1
HES1 HES7 HEY1 HMCN2 HPSE2 HRH1 HSP90B1 HSP90B2P HSPA5 HSPB7 HTRA1 HYOU1 ID4 IFITM10 IGF2 IGFBP3 IGFBP4 IGSF21 IL17RD IL4R ITGA9 ITGBL1 JSRP1 KAT2B KCNK1
KCNQ3 KIAA1549L KIAA1614 KLHDC7B KNL1 KNTC1 KRT18 KRT80 LAMA1 LAYN LHFPL6 LMO4 LRRC61 LRRC73 LRRC8C LRRTM1 LSM11 LSP1 LTBP1 LZTS1 MANF MAOA MAOB MAP3K20 MAPK10
MATN2 MCM6 MGP MMP1 MPV17L2 MT-ND4L MT-ND6 MTHFD1L MTHFD2 MXRA8 MYB MYDGF MYL9 MYO10 MYSM1 NEGR1 NEIL3 NELL2 NEUROG2 NIBAN1 NME3 NPR1 NRG3 NRP1 NTRK1
NTRK3 OLFML2B OLFML3 OPRM1 P2RX7 P4HA2 P4HB PDE4B PDIA3 PDIA4 PDIA6 PEG10 PGAM2 PHACTR2 PHETA2 PHGDH PHLDA1 PHLDB2 PHPT1 PIF1 PLAT PLCE1 POSTN PPEF1 PPFIBP1
PPFIBP2 PPIB PRDM8 PRKCA PRKG1 PRPH PTPN14 PTPRE PTPRR PTX3 PYCR1 RAB43 RAD51AP1 RAMP1 RD3 RDH10 RELN RIMS3 RIN1 RNF152 RPUSD1 RRM2 RTBDN RTN4R S100A6
SACK1G SARS1 SCG5 SCO2 SCX SDCBP2 SDF2L1 SEL1L3 SEMA3C SEMA3D SERPINH1 SFRP1 SGIP1 SGO1 SHISA5 SHMT2 SLC12A7 SLC18A1 SLC1A4 SLC35D3 SLC35F3 SLC3A2 SLC6A9 SLC7A5 SLC8A1
SMC4 SMOC2 SORBS2 SOX9 SP110 SPACA6 SPC25 SPINT1 SPOCK1 SPRY1 SPTBN5 SSTR2 STEAP3 SUSD2 SV2C SYCE2 SYNE2 SYNJ2 SYT5 SYT9 SYVN1 TCF7L1 TCF7L2 TEX15 TGFB2
TGFB3 THBS1 TLE2 TM4SF1 TMEM151A TMEM50B TMOD1 TMTC2 TNFRSF11A TNNI3 TNNT1 TNS3 TPBG TRIB2 TRIB3 TRIL TXNIP UBTD1 UNC5D USH1C VASH2 VAT1L VCAN VIPR2 VSNL1
VSTM2L WARS1 WIPI1 WNT6 XBP1 XRCC2 YARS1 ZBTB7C ZFAND2A ZGRF1 ZNF117 ZNF169 ZNF469 ZNF490 ZNF521 ZNF566 ZNF595 ZNF708 ZNF716 ZNF718 ZNF726 ZNF728 ZNF732 ZNF90
